GGT7 (Homo sapiens): relations recorded in curated interaction databases

GGT7 interacts with ABHD14A (IntAct/BioGRID) [PMID 28514442, 33961781]; ACADS (BioGRID) [PMID 33961781]; ADIPOR2 (BioGRID) [PMID 35993436]; ALG12 (IntAct/BioGRID) [PMID 28514442, 33961781]; ALG9 (IntAct/BioGRID) [PMID 28514442, 33961781]; APOM (BioGRID) [PMID 33961781]; ARHGAP24 (BioGRID) [PMID 36168627]; ARL17A (BioGRID) [PMID 33961781]; ARL17B (BioGRID) [PMID 33961781]; ARMC6 (BioGRID) [PMID 33961781]; ASIC4 (BioGRID) [PMID 33961781]; ASPDH (BioGRID) [PMID 33961781]; ATP2A1 (BioGRID) [PMID 34079125]; B3GALT4 (BioGRID) [PMID 33961781]; BCAP31 (BioGRID) [PMID 34079125]; BRD7 (BioGRID) [PMID 30940648]; C1orf210 (BioGRID) [PMID 33961781]; CCNF (BioGRID) [PMID 36114006]; CDK20 (IntAct/BioGRID) [PMID 32707033]; CFTR (IntAct) [PMID 36012204]; CHSY3 (BioGRID) [PMID 33961781]; CIAO2B (BioGRID) [PMID 23891004]; CKAP4 (BioGRID) [PMID 34079125]; CLDN19 (IntAct/BioGRID) [PMID 32296183]; CLEC2D (BioGRID) [PMID 33961781].
GGT7 interacts with CLEC4E (BioGRID) [PMID 33961781]; CMTM7 (IntAct/BioGRID) [PMID 32296183]; CNR2 (IntAct/BioGRID) [PMID 31616248]; COMMD4 (BioGRID) [PMID 33961781]; COMMD5 (BioGRID) [PMID 33961781]; CST9L (BioGRID) [PMID 33961781]; CTAG1A (BioGRID) [PMID 33961781]; CTAG1B (BioGRID) [PMID 33961781]; CYB561 (IntAct/BioGRID) [PMID 32296183]; DCP2 (IntAct/BioGRID) [PMID 24778252, 28514442]; DDX11 (IntAct/BioGRID) [PMID 28514442, 33961781]; DHDH (BioGRID) [PMID 33961781]; DIPK1A (IntAct/BioGRID) [PMID 28514442, 33961781]; DUSP7 (BioGRID) [PMID 28675297]; DYNLT4 (BioGRID) [PMID 33961781]; EMD (BioGRID) [PMID 34079125]; ENTPD6 (IntAct/BioGRID) [PMID 28514442, 33961781]; FAHD2B (BioGRID) [PMID 33961781]; FAM131B (BioGRID) [PMID 28514442, 33961781]; FFAR1 (BioGRID) [PMID 33961781]; GCAT (BioGRID) [PMID 33961781]; GJD3 (BioGRID) [PMID 34079125]; GPR25 (IntAct/BioGRID) [PMID 25416956, 32296183]; GZMH (BioGRID) [PMID 33961781]; HLA-G (BioGRID) [PMID 33961781].
GGT7 interacts with HOXB1 (BioGRID) [PMID 33961781]; HSD17B11 (BioGRID) [PMID 34079125]; HSD3B7 (BioGRID) [PMID 34079125]; HTR4 (IntAct/BioGRID) [PMID 28298427]; HYAL1 (BioGRID) [PMID 33961781]; HYI (BioGRID) [PMID 33961781]; IFT27 (IntAct) [PMID 27173435]; ILK (IntAct/BioGRID) [PMID 32707033]; IRAK1 (IntAct/BioGRID) [PMID 32707033]; KLK5 (BioGRID) [PMID 33961781]; LHFPL5 (IntAct/BioGRID) [PMID 25416956, 25910212, 31515488, 32296183, 33961781]; LMBR1L (BioGRID) [PMID 31073040]; LMNB1 (BioGRID) [PMID 34079125]; LNPEP (IntAct/BioGRID) [PMID 32296183]; LRRC59 (BioGRID) [PMID 32788342, 34079125]; LSR (IntAct/BioGRID) [PMID 28514442, 33961781]; LYZL2 (BioGRID) [PMID 33961781]; MALL (IntAct/BioGRID) [PMID 25416956, 32296183]; MANEA (IntAct/BioGRID) [PMID 28514442, 33961781]; MANEAL (IntAct/BioGRID) [PMID 28514442, 33961781]; MAX (IntAct) [PMID 20195357]; MGARP (BioGRID) [PMID 33961781]; MPZL1 (IntAct/BioGRID) [PMID 28514442, 33961781]; MTNR1B (IntAct/BioGRID) [PMID 26514267]; NAAA (BioGRID) [PMID 33961781].
GGT7 interacts with NAALAD2 (IntAct/BioGRID) [PMID 28514442, 33961781]; NDRG2 (BioGRID) [PMID 33961781]; NUBP2 (BioGRID) [PMID 33961781]; OBSCN (BioGRID) [PMID 33961781]; OTULINL (BioGRID) [PMID 31056421]; PHB1 (BioGRID) [PMID 27025967]; PIGB (IntAct/BioGRID) [PMID 28514442, 33961781]; PIGM (BioGRID) [PMID 33961781]; PLD6 (BioGRID) [PMID 33961781]; PNPLA5 (BioGRID) [PMID 33961781]; POMK (IntAct/BioGRID) [PMID 32707033]; POMT1 (IntAct/BioGRID) [PMID 28514442, 33961781]; PPTC7 (BioGRID) [PMID 33961781]; PTP4A3 (IntAct) [PMID 17353931]; RAMP3 (BioGRID) [PMID 33961781]; RIPK3 (BioGRID) [PMID 33961781]; RNF130 (IntAct/BioGRID) [PMID 28514442, 33961781]; RPN1 (BioGRID) [PMID 34079125]; RPN2 (BioGRID) [PMID 34079125]; SEC11C (IntAct/BioGRID) [PMID 28514442, 33961781]; SEC61B (BioGRID) [PMID 34079125]; SEC62 (BioGRID) [PMID 34079125]; SLC35A4 (IntAct/BioGRID) [PMID 32296183]; SPCS3 (BioGRID) [PMID 33961781]; ST3GAL4 (BioGRID) [PMID 33961781].
GGT7 interacts with ST6GALNAC3 (IntAct/BioGRID) [PMID 28514442, 33961781]; STK16 (BioGRID) [PMID 33961781]; TGOLN2 (BioGRID) [PMID 35696571]; TLCD3A (HPRD) [PMID 12270127]; TM4SF18 (BioGRID) [PMID 33961781]; TMEM242 (IntAct/BioGRID) [PMID 25416956, 32296183]; TMT1A (BioGRID) [PMID 34079125]; TOP3B (BioGRID) [PMID 35748872]; TRIM67 (BioGRID) [PMID 36215168]; TSPO2 (IntAct/BioGRID) [PMID 32296183]; TUSC3 (IntAct/BioGRID) [PMID 28514442, 33961781]; UPK2 (BioGRID) [PMID 33961781]; WNT5A (BioGRID) [PMID 33961781]; ZDHHC9 (IntAct/BioGRID) [PMID 28514442, 33961781].